# GOBP_EMBRYONIC_APPENDAGE_MORPHOGENESIS

Organism: Homo sapiens
Source: MSigDB 2026.2.Hs, GO biological process

embryonic appendage morphogenesis

Members (45):
SHH, SALL1, NIPBL, NOG, PRICKLE1, OSR2, TBX5, CREBBP, MEGF8, TBX3, FBXW4, WDPCP, ECE1, HOXA11, TBX4, MBNL1, IFT122, INTU, HDAC2, OSR1, MSX1, PITX1, PTCH1, CACNA1C, SP9,
WNT7A, GLI3, MYH3, TFAP2A, TWIST1, MUSTN1, CYP26B1, HDAC1, RARG, TMEM107, ZBTB16, TBX2, CTNNB1, SMAD4, AFF3, IHH, TGFB2, SKI, ZNF358, MAP3K20

Exact source: GO:0035113
